establishment of T cell polarity
Homo sapiens, miEAA, miRPathDB GO Biological process mature

microRNAs (1):
hsa-miR-9-5p
